Cervical cord compression
Homo sapiens, Human Phenotype Ontology gene annotations

Compression of the spinal cord in the cervical region, generally manifested by paresthesias and numbness, weakness, difficulty walking, abnormalities of coordination, and neck pain or stiffness.

Identifier: HP:0002341
Synonyms: Cervical cord compression myelopathy
Parent terms: is a Spinal cord compression

Genes with this phenotype in their diseases (9):
- ARSL (arylsulfatase L): Brachytelephalangic chondrodysplasia punctata (ORPHA:79345, occasional)
- COMP (cartilage oligomeric matrix protein): pseudoachondroplasia (OMIM:177170)
- CREBBP (CREB binding lysine acetyltransferase): Rubinstein-Taybi syndrome due to CREBBP mutations (ORPHA:353277, very rare); Rubinstein-Taybi syndrome due to 16p13.3 microdeletion (ORPHA:353281, very rare)
- EP300 (EP300 lysine acetyltransferase): Rubinstein-Taybi syndrome due to EP300 haploinsufficiency (ORPHA:353284, very rare)
- EXTL3 (exostosin like glycosyltransferase 3): Skeletal dysplasia-T-cell immunodeficiency-developmental delay syndrome (ORPHA:508533, occasional)
- IDS (iduronate 2-sulfatase): mucopolysaccharidosis type 2 (OMIM:309900)
- IDUA (alpha-L-iduronidase): Scheie syndrome (OMIM:607016)
- NFIX (nuclear factor I X): Marshall-Smith syndrome (OMIM:602535, 2/19)
- RMRP (RNA component of mitochondrial RNA processing endoribonuclease): anauxetic dysplasia 1 (OMIM:607095, 1/2)
